Ceritinib
Homo sapiens, Enrichr library MAGMA Drugs and Diseases

Set type: genes mapped to variants associated with a trait
Resource: https://github.com/nybell/drugsets/tree/main/DATA/GENESETS

Genes (12):
- ROS1 (ROS proto-oncogene 1, receptor tyrosine kinase)
- FLT3 (fms related receptor tyrosine kinase 3)
- SRC (SRC proto-oncogene, non-receptor tyrosine kinase)
- TSSK1B (testis specific serine kinase 1B)
- NPM1 (nucleophosmin 1)
- INSR (insulin receptor)
- IGF1R (insulin like growth factor 1 receptor)
- MAP2K1 (mitogen-activated protein kinase kinase 1)
- ABCB1 (ATP binding cassette subfamily B member 1)
- EML4 (EMAP like 4)
- CYP3A4 (cytochrome P450 family 3 subfamily A member 4)
- ALK (ALK receptor tyrosine kinase)
